Organism: Homo sapiens
Source: miEAA, GO Annotations indirect mature

microRNAs (8):
hsa-miR-1-3p hsa-miR-100-5p hsa-miR-132-3p hsa-miR-133a-3p hsa-miR-155-5p hsa-miR-206 hsa-miR-218-5p hsa-miR-769-3p

microRNA set: AnxA2-p11 complex (GO:1990665)
